Organism: Homo sapiens
Source: Enrichr library PFOCR Pathways 2023
Set type: genes read from a pathway figure of a published paper
Resource: https://pfocr.wikipathways.org/

Genes (25):
PRX, FGF1, CTSS, PARP2, GCLM, MAPK14, EIF5B, GRB2, KEAP1, UCP3, GSTP-PS, SMAD4, GSTP2, SMAD3, MMP9, XIAP, BECN1, TGFB2, MMP2, ATG5, SMAD2, MAPK8, CAT, GSTP1, CASP1

Set: PMC7987459 F2
Study: PMC7987459
